Organism: Mus musculus
Source: MSigDB 2026.2.Mm, Mammalian Phenotype Ontology

Members (8):
Fgfr1, Mir185, Htr1b, Sostdc1, Notch3, Axin2, Gja1, Runx2

Gene set: MP_INCREASED_OSTEOBLAST_PROLIFERATION
increase in the expansion rate of osteoblasts by cell division; osteoblasts are skeletogenic cells that secrete osteoid, are capable of producing mineralized (hydroxyapatite) matrix, are located adjacent to or within osteoid tissue, and arise from the transformation of a preosteoblast cell
Exact source: MP:0030438
